# Hyperextensibility of the finger joints

Organism: Homo sapiens
Source: Enrichr library DisGeNET
Set type: genes associated with a disease
Resource: https://www.disgenet.org

Genes (13):
- GORAB (golgin, RAB6 interacting)
- FBN1 (fibrillin 1)
- CPT2 (carnitine palmitoyltransferase 2)
- SMS (spermine synthase)
- COL5A2 (collagen type V alpha 2 chain)
- PTDSS1 (phosphatidylserine synthase 1)
- FGD1 (FYVE, RhoGEF and PH domain containing 1)
- HRAS (HRas proto-oncogene, GTPase)
- BRAF (B-Raf proto-oncogene, serine/threonine kinase)
- KCNH1 (potassium voltage-gated channel subfamily H member 1)
- COL5A1 (collagen type V alpha 1 chain)
- COL1A1 (collagen type I alpha 1 chain)
- RPS6KA3 (ribosomal protein S6 kinase A3)
